'de novo' post-translational protein folding
Xenopus laevis, Gene Ontology annotations

The process of assisting in the correct noncovalent folding of newly formed polypeptides or folding intermediates of polypeptides that have exited the ribosome and/or have been stabilized and transferred by other chaperone proteins. This process could involve several cycles of ATP hydrolysis.

Identifier: GO:0051084
Synonyms: 'de novo' posttranslational protein folding
Parent terms: is a 'de novo' protein folding
Aspect: biological process
Evidence codes: IEA electronic annotation

Genes annotated directly (2):
- selenof.L (selenoprotein F L homeolog): acts upstream of or within, IEA
- selenof.S (selenoprotein F S homeolog): acts upstream of or within, IEA
